Organism: Candida albicans SC5314
Source: Gene Ontology annotations
Aspect: molecular function
Evidence codes: IBA biological aspect of ancestor; IEA electronic annotation; ISS sequence or structural similarity

Genes annotated directly (6):
- ARO10 (phenylpyruvate decarboxylase): enables, ISS PMID:18836025
- CAALFM_C300640WA (uncharacterized protein): enables, IBA
- CAALFM_C603620CA (putative phenylacrylic acid decarboxylase): enables, IBA
- PAD1 (phenylacrylic acid decarboxylase): enables, IBA
- PDC11 (indolepyruvate decarboxylase 1): enables, IEA
- PDC12 (Pdc12p): enables, IEA

Further genes annotated to more specific terms (13):
- PSD1 (phosphatidylserine decarboxylase 1)
- ADE2 (phosphoribosylaminoimidazole carboxylase)
- PCK1 (phosphoenolpyruvate carboxykinase)
- CAALFM_C210860CA (uroporphyrinogen decarboxylase)
- GAD1 (glutamate decarboxylase)
- HAL3
- URA3 (orotidine-5'-phosphate decarboxylase)
- SPE2 (adenosylmethionine decarboxylase)
- CAB3
- SPE1 (ornithine decarboxylase)
- COQ4 (ubiquinone biosynthesis protein)
- MVD (diphosphomevalonate decarboxylase)
- CAALFM_C110240CA (bifunctional 4-hydroxy-4-methyl-2-oxoglutarate aldolase/oxaloacetate decarboxylase)

GO term: carboxy-lyase activity
Catalysis of the nonhydrolytic addition or removal of a carboxyl group to or from a compound.
Identifier: GO:0016831
Synonyms: decarboxylase activity
Parent terms: is a carbon-carbon lyase activity
Child terms with annotated genes: adenosylmethionine decarboxylase activity (1); diphosphomevalonate decarboxylase activity (1); glutamate decarboxylase activity (1); ornithine decarboxylase activity (1); orotidine-5'-phosphate decarboxylase activity (1); phosphatidylserine decarboxylase activity (1); phosphoenolpyruvate carboxykinase activity (1); phosphopantothenoylcysteine decarboxylase activity (2); phosphoribosylaminoimidazole carboxylase activity (1); pyruvate decarboxylase activity (3); uroporphyrinogen decarboxylase activity (1); oxaloacetate decarboxylase activity (1); 4-hydroxy-3-methoxy-5-polyprenylbenzoate decarboxylase activity (1)
